# abnormal cochlear outer hair cell morphology

Organism: Mus musculus
Source: Mouse Genome Informatics, Mammalian Phenotype annotations of single-gene genotypes

any structural anomaly in the sensory cells of the organ of Corti which are in synaptic contact with sensory as well as efferent fibers of the auditory nerve; there are three rows of columnar outer hair cells largely surrounded by cortilymph and supporting phalangeal cells; the apical end of each cell is anchored to the cuticular plate and about 100 stereocilia arranged in a V-shaped pattern extend from the cell's surface through the cuticular plate into the tectorial membrane

Genes whose perturbation gives this phenotype (30):
- Pdzd7 (PDZ domain containing 7): Pdzd7<tm1a(EUCOMM)Wtsi>/Pdzd7<tm1a(EUCOMM)Wtsi> PMID:24334608
- Gata3 (GATA binding protein 3): Gata3<tm1Gsv>/Gata3<+> PMID:15994092
- Usp53 (ubiquitin specific peptidase 53): Usp53<mbo>/Usp53<mbo> PMID:26609154
- Kit (Kit proto-oncogene receptor tyrosine kinase): Kit<W-v>/Kit<W-v> PMID:5473311
- Ush1c (USH1 protein network component harmonin): Ush1c<tm1.1Ugds>/Ush1c<tm1.1Ugds> PMID:20332152; Ush1c<tm1Xzl>/Ush1c<tm1Xzl> PMID:20211154
- Syne4 (spectrin repeat containing, nuclear envelope family member 4): Syne4<tm1Kare>/Syne4<tm1Kare> PMID:23348741
- Jag2 (jagged 2): Jag2<tm1Grid>/Jag2<tm1Grid> PMID:10837254
- Myo15a (myosin XVA): Myo15a<sh2>/Myo15a<sh2> PMID:20332152
- Pou4f3 (POU domain, class 4, transcription factor 3): Pou4f3<tm1Rsd>/Pou4f3<tm1Rsd> PMID:8637595; Pou4f3<tm1Xia>/Pou4f3<tm1Xia> PMID:12585968; Pou4f3<ddl>/Pou4f3<ddl> PMID:15254021
- Cdh23 (cadherin related 23 (otocadherin)): Cdh23<v-Alb>/Cdh23<v-Alb> PMID:11138008; Cdh23<v-2J>/Cdh23<v-2J> PMID:11138008; Cdh23<v-ngt>/Cdh23<v-ngt> PMID:11322776; 1 more
- Sec24b (SEC24 homolog B, COPII coat complex component): Sec24b<krb>/Sec24b<krb> PMID:20215345
- Sun1 (Sad1 and UNC84 domain containing 1): Sun1<tm1Mhan>/Sun1<tm1Mhan> PMID:23348741
- Alg10 (ALG10 alpha-1,2-glucosyltransferase): Alg10b<nse5>/Alg10b<nse5> PMID:24303013
- Cobl (cordon-bleu WH2 repeat): Cobl<tm1.1Bqu>/Cobl<tm1.1Bqu> PMID:30157434
- Gfi1 (growth factor independent 1 transcription repressor): Gfi1<tm1Tmo>/Gfi1<tm1Tmo> PMID:15254021; Gfi1<tm4Tmo>/Gfi1<tm4Tmo> PMID:16397623; Gfi1<tm3(Gfib1)Tmo>/Gfi1<tm3(Gfib1)Tmo> PMID:16397623
- Mks1 (MKS transition zone complex subunit 1): Mks1<hlb614>/Mks1<hlb614> PMID:21045211
- Smpx (small muscle protein, X-linked): Smpx<em1Jgao>/Y PMID:34722533; Smpx<em2Jgao>/Y PMID:34722533
- Thra (thyroid hormone receptor alpha): Thra<tm1Ven>/Thra<tm1Ven> PMID:16803873
- Pcdh15 (protocadherin 15): Pcdh15<av-3J>/Pcdh15<av-3J> PMID:11124469; Pcdh15<av-J>/Pcdh15<av-J> PMID:11124469; Pcdh15<av-2J>/Pcdh15<av-2J> PMID:11124469
- Pou1f1 (POU domain, class 1, transcription factor 1): Pou1f1<dw>/Pou1f1<dw> PMID:19176829
- Slc26a5 (solute carrier family 26, member 5): Slc26a5<tm1Jnz>/Slc26a5<+> PMID:12239568; Slc26a5<tm1Jnz>/Slc26a5<tm1Jnz> PMID:18466744
- Whrn (whirlin): Whrn<wi>/Whrn<wi> PMID:20332152
- Mctp1 (multiple C2 domains, transmembrane 1): Mctp1<dwnd>/Mctp1<dwnd> PMID:30217595
- Igf1r (insulin-like growth factor I receptor): Igf1r<tm2.1Arge>/Igf1r<tm2.1Arge> PMID:22159122
- Fgfr3 (fibroblast growth factor receptor 3): Fgfr3<tm1Dor>/Fgfr3<tm1Dor> PMID:8630492; Fgfr3<tm1.1Aomw>/Fgfr3<tm1.1Aomw> PMID:18818193; Fgfr3<tm1.1Aomw>/Fgfr3<+> PMID:18818193; 1 more
- Ror2 (receptor tyrosine kinase-like orphan receptor 2): Ror2<tm1Ymi>/Ror2<tm1Ymi> PMID:18606138
- Klc2 (kinesin light chain 2): Klc2<em1Jgao>/Klc2<em1Jgao> PMID:34014435
- Vangl2 (VANGL planar cell polarity 2): Vangl2<Lp>/Vangl2<Lp> PMID:20562861; Vangl2<tm1.2Yy>/Vangl2<tm1.2Yy> PMID:20562861; Vangl2<Lp>/Vangl2<tm1.2Mdea> PMID:22363783
- Hoxb2 (homeobox B2): Hoxb2<tm3.2Fmr>/Hoxb2<tm3.2Fmr> PMID:23408898
- Myo7a (myosin VIIA): Myo7a<4626SB>/Myo7a<4626SB> PMID:20332152; Myo7a<ewaso>/Myo7a<ewaso> PMID:23251483

Further genes annotated to more specific terms (133):
Slitrk6, Celsr1, Cacna1d, Nr2f1, Kcnma1, Tomt, Gas2, Cldn11, Myo3a, Atoh1, Chrna10, Scarb2, Notch1, Wfs1, Strc, Cib2, Adgrv1, Ptprq, Fscn2, Wbp2, Spry2, Espn, Tmtc4, Apoe, Grxcr2,
cir, Ndp, Casp3, Ptk7, Thrb, Gpx1, Barhl1, Cdkn2d, Actb, Tshr, Bdnf, Fzd4, Ucn, Pls1, Pou3f4, Ercc8, Tprn, Gpsm2, Chd7, Slc12a2, Hes5, Atp8b1, Cmah, Slc12a6, Ildr1,
Emx2, Myo6, Grxcr1, Chrna9, Elmod3, S1pr2, Clic5, Ercc6, Ntrk2, Cdkn1b, Eya1, Cm, Msrb3, Kcnq1, Bbs4, Jag1, m12Anu, Mir96, Ripor2, Tmc1, Acan, Osbpl2, Lrp6, Mif, Actg1,
Kcnq4, Baiap2l2, Rest, Slc4a7, Mkks, Cldn9, Hgf, Cldn14, Cys1, Map3k1, Gsdme, Clrn1, Espnl, Ush2a, Tmem63b, Bbs1, Atp6v1b1, Slc26a4, Ppip5k2, Ap1g1, Nog, Fat4, Slc12a7, Fgfr1, Polg,
Cachd1, Kcne1, Grid1, Rdx, Lhfpl5, Atp2b2, Kcnj10, Tmprss3, Psap, Hr, Gabrb3, Hes1, Pax8, Gabra5, Cdc14a, Marveld2, Mpv17, Ush1g, Gabrb2, Gjb6, mix, Slc19a2, rda, Synj2, Triobp,
Col11a1, Slc44a2, Tub, Ocm, Nptn, Fgf20, Sod1, Crsl

Identifier: MP:0004399
Synonyms: abnormal cochlea auditory outer hair cell morphology; abnormal cochlear OHC morphology; abnormal cochlear outer hair cells
Parent terms: is a abnormal cochlear hair cell morphology
Child terms with annotated genes: abnormal cochlear outer hair cell number (54); cochlear outer hair cell degeneration (87); short cochlear outer hair cells (6); abnormal outer hair cell stereociliary bundle morphology (69); abnormal cochlear OHC efferent innervation pattern (10); abnormal cochlear OHC afferent innervation pattern (3)
